Organism: Danio rerio
Source: ZFIN single-gene phenotypes, by affected structure or process
Aspect: molecular function

Genes whose perturbation gives this phenotype (1):
- sulf1 (sulfatase 1): (process quality) WT + MO3-sulf1 ZDB-PUB-130904-17

Phenotype: heparan sulfate 6-sulfotransferase activity
Catalysis of the reaction: alpha-D-glucosaminyl-[heparan sulfate](n) + 3'-phosphoadenylyl sulfate = 6-sulfo-alpha-D-glucosaminyl-[heparan sulfate](n) + adenosine 3',5'-bisphosphate + H+.
Identifier: GO:0017095
Synonyms: heparan sulfate 6-O-sulfotransferase activity; heparan sulphate 6-O-sulphotransferase activity
Parent terms: is a heparan sulfate sulfotransferase activity
